factor XIII deficiency
Mus musculus, Rat Genome Database disease ontology annotations

A blood coagulation disease that is characterized by easy bleeding, has symptom prolonged umbilical cord bleeding, epistaxis, bleeding of the gums, menorrhagia, recurrent miscarriages, abnormal scar formation and wound healing, and hemarthrosis, and has material basis in autosomal recessive inheritance of mutation of the F13A1 or F13B gene, which encodes Factor XIII, formally known as fibrin stabilizing factor.

Identifier: DOID:2211
Synonyms: F13B-RELATED CONDITION; Factor XIII Deficiencies; factor XIII deficiency disease; hereditary factor XIII deficiency disease; Laki-Lorand factor deficiency
Parent terms: is a autosomal recessive disease; is a hemorrhagic disease; is a Inherited Blood Coagulation Disease; is a Coagulation Protein Disorders
Child terms with annotated genes: Factor XIII, A Subunit, Deficiency Of (1); Factor XIII, B Subunit, Deficiency Of (1)
Evidence codes: IAGP association of genotype and phenotype; ISO sequence orthology

Genes annotated directly (3):
- F13b (coagulation factor XIII, beta subunit): ISO from ClinVar PMID:22353194; ISO from CTD PMID:2334637
- F13a1 (coagulation factor XIII, A1 subunit): IAGP from MouseDO; ISO from ClinVar PMID:10877543; ISO from CTD PMID:1644910; 5 more
- Lman1 (lectin, mannose-binding, 1): ISO PMID:9546392
